# omodysplasia 2

Organism: Homo sapiens
Source: Alliance of Genome Resources disease annotations
Evidence codes: IAGP association of genotype and phenotype

An omodysplasia that is characterized by shortened humeri, dislocated radial heads, shortened first metacarpals, craniofacial dysmorphism, and variable genitourinary anomalies and that has material basis in heterozygous mutation in the FZD2 gene on chromosome 17q21.

Associated genes (1):
- FZD2 (frizzled class receptor 2): implicated, IAGP

Identifier: DOID:0080845
Synonyms: FZD2-RELATED CONDITION; OMOD2; omodysplasia, autosomal dominant
Parent terms: is a autosomal dominant disease; is a omodysplasia; is a Facies
